Organism: Mus musculus
Source: miEAA, miRPathDB GO Molecular function mature

microRNAs (7):
- mmu-miR-148b-3p
- mmu-miR-1960
- mmu-miR-654-5p
- mmu-miR-148a-3p
- mmu-miR-152-3p
- mmu-miR-125b-2-3p
- mmu-miR-201-5p

microRNA set: cysteine-type endopeptidase activity involved in apoptotic process
